Organism: Mus musculus
Source: Alliance of Genome Resources curated wild-type expression
Aspect: anatomical structure

Genes expressed here (9):
- Casp14 (caspase 14): (TS26, immunohistochemistry) PMID:11526440
- Foxd3 (forkhead box D3): (TS21, RNA in situ) PMID:41155247
- Jtb (jumping translocation breakpoint): (TS21, RNA in situ) PMID:41155247
- Krt10 (keratin 10): (TS24, RNA in situ) PMID:9665399
- Krt14 (keratin 14): (TS24, RNA in situ) PMID:9665399
- Krtap13 (keratin associated protein 13): (TS24, RNA in situ) PMID:9665399
- Loricrin (loricrin cornified envelope precursor protein): (TS24, RNA in situ) PMID:9665399
- Nkx2-5 (NK2 homeobox 5): (TS21, RNA in situ) PMID:41155247
- Sox10 (SRY (sex determining region Y)-box 10): (TS21, RNA in situ) PMID:41155247

Structure: lower lip skin
Identifier: EMAPA:38012
Parent terms: part of lower lip; part of lip skin
